Organism: Escherichia coli K-12
Source: iModulonDB, PRECISE 278
Method: independent component analysis of RNA-seq profiles; genes with weights of opposite sign move in opposite directions

Genes (18):
- glxR (tartronate semialdehyde reductase 2): weight +0.321
- hyi (hydroxypyruvate isomerase): weight +0.316
- gcl (glyoxylate carboligase): weight +0.265
- allB (allantoinase): weight +0.248
- araB (ribulokinase): weight +0.177
- araA (L-arabinose isomerase): weight +0.165
- allA (ureidoglycolate lyase): weight +0.162
- araD (L-ribulose-5-phosphate 4-epimerase AraD): weight +0.159
- allW (allantoin transporter): weight +0.151
- araF (arabinose ABC transporter periplasmic binding protein): weight +0.136
- fucP (L-fucose:H(+) symporter): weight +0.107
- fucI (L-fucose isomerase): weight +0.101
- araE (arabinose:H(+) symporter): weight +0.098
- araG (arabinose ABC transporter ATP binding subunit): weight +0.091
- fucO (L-1,2-propanediol oxidoreductase): weight +0.090
- fucA (L-fuculose-phosphate aldolase): weight +0.088
- fucK (L-fuculokinase): weight +0.087
- araH (arabinose ABC transporter membrane subunit): weight +0.087

iModulon: AllR/AraC/FucR
Regulator: AllR or AraC or FucR
Function: Allantoin, glyoxylate, L-arabinose, and L-fucose catabolism
Category: Carbon Source Utilization
